embryonic/larval main segment of Malpighian tubule
Drosophila melanogaster, Alliance of Genome Resources curated wild-type expression

Third most distal segment of the embryonic/larval Malpighian tubule.

Identifier: FBbt:00001902
Synonyms: larval main segment of Malpighian tubule
Parent terms: is a embryonic/larval Malpighian tubule segment; is a main segment of Malpighian tubule

Genes expressed here (2):
- Uro (Urate oxidase): (larval stage, in situ reporter); (larval stage, in situ reporter) PMID:20060894
- CapaR (Capability receptor): (larval stage, in situ reporter) PMID:22253819
